positive regulation of lipid biosynthetic process
Saccharomyces cerevisiae S288C, Gene Ontology annotations

Any process that activates or increases the frequency, rate or extent of the chemical reactions and pathways resulting in the formation of lipids.

Identifier: GO:0046889
Synonyms: positive regulation of lipid anabolism; positive regulation of lipid biosynthesis; positive regulation of lipid formation; positive regulation of lipid synthesis; positive regulation of lipogenesis; up regulation of lipid biosynthetic process
Parent terms: is a positive regulation of biosynthetic process; is a positive regulation of lipid metabolic process; is a regulation of lipid biosynthetic process
Regulates: positively regulates lipid biosynthetic process
Child terms with annotated genes: positive regulation of triglyceride biosynthetic process (1); positive regulation of steroid biosynthetic process (3); positive regulation of fatty acid biosynthetic process (3); positive regulation of phospholipid biosynthetic process (9); positive regulation of sphingolipid biosynthetic process (2)
Aspect: biological process
Evidence codes: IMP mutant phenotype

Genes annotated directly (2):
- NEM1 (Nem1-Spo7 phosphatase catalytic subunit NEM1): involved in, IMP PMID:32349126
- SEI1 (seipin): involved in, IMP PMID:32349126

Further genes annotated to more specific terms (18):
SPT23, UME6, SWE1, PHO85, UPC2, CSR1, UPS1, MGA2, YEL1, ECM22, RRI1, RSP5, VAC7, TSC3, DEP1, ARF3, PDR17, ESA1
